# Phospholipase C-mediated cascade; FGFR2

Organism: Homo sapiens
Source: Harmonizome dataset Reactome Pathways 2024
Set type: pathway
Association: protein-pathway associations from curated pathways
Measurement: association by literature curation

Genes (18):
FGF10, FGF17, FGF5, FGF22, FGFR2, FGF20, FGF4, FGF18, FGF3, FGF16, PLCG1, FGF6, FGF9, FGF2, FGF23, FGF8, FGF1, FGF7

Link: https://reactome.org/PathwayBrowser/#/R-HSA-5654221
